# RAX (retina and anterior neural fold homeobox)

Organism: Homo sapiens
Source: ChEA3, GTEx co-expression library
Content: the 300 genes whose expression follows the factor's most closely across GTEx samples

Co-expressed genes (300):
FEZF1-AS1 LINC01833 GRIK3 EDN3 MYO16 COL25A1 STK32A WIF1 SIX3 LEFTY2 BTG3 SLCO1C1 ARC DLGAP1-AS3 CTNNB1 CRYM NHS PCDH15 OTX2-AS1 UNC5D NKX2-4 FAT3 SCN1A PTPRT LMO2
ASTN2 ENPP5 GALNT10 SLITRK1 CXCL14 MAPK4 FZD5 SLC9A6 SPATS2L B3GALT1 EXTL3-AS1 MSI1 OTX2 FAM20A PYCR2 CACHD1 SLC27A6 LGR6 MSI2 F3 LANCL3 MRPS25 FEZF1 SIPA1L1 CHI3L1
PAPLN LMO7DN-IT1 LRP4 EFNA5 LRRC8D MBIP ERBB4 NPC2 CYP1B1 HYDIN ATN1 RMST BBS5 GDF5 SFMBT2 NYNRIN ZDHHC9 SIX6 ZMAT1 COL9A2 MED12L GAL TGFB2 LHX2 SNORA11E
MEG3 PRL GPR173 MEG9 DDX5 GATD1 PPFIA1 STK33 UQCC5 INPPL1 MKRN7P POMC SFTA3 SIX3-AS1 SYNGAP1 SLC16A2 NRBP2 AVPR1B MDK PTPDC1 TENM3 ST3GAL5 SOX2 NCOR2 MAGED4
MAGED4B SLIT2 INTU NFATC4 C14orf39 PHC1 UNC5B LGI1 WDR6 NLGN4X FBXO21 RNF145 CFAP70 CDC42EP4 G6PC3 GRP TP53BP1 UGT2A1 LMO7DN CHST2 CC2D1B CGA CHST10 ZSCAN1 ARHGEF3
FGFR1 LHB IL6 BSCL2 TCF7 CPSF7 ZNF334 ALK ZBTB9 RASD1 ADCYAP1R1 EOLA2-DT SHB RING1 CIRBP SPACA6 SALL3 SDK1 B9D1 GAREM1 GABRG3 ERF FZD8 CBARP LINC02231
NUMBL LONRF2 COQ8B ZFTA ZNF404 VSX2 ELOVL2 TCTN1 PHF19 CST2 CPT1C CHRNE TTLL3 DZANK1 SRSF5 ASPNAT GNRHR CENATAC FAM120AOS EXTL3 RNF224 DCAKD RWDD3 CDH24 ZNF23
ZNF483 LRRC37A3 PDE7B LTBP3 EPCIP WARS1 RTBDN TGFBR3L CP WDR86 DNALI1 ARL9 TCTN2 FAM78B NAB2 FAM227A CCDC40 TRPC7 WDR49 STAT2 SLF2 MID1 NME3 HMGXB3 BOC
PCSK1N DPP7 SMO MDH1B CETN2 OR3A2 WSB1 HHAT SAFB2 CSTPP1 MTRFR ZNF513 RGL2 PBXIP1 PRICKLE2 WDR73 PLD3 CDK9 SIK3 DRC3 EXOC7 ID3 TMEM129 IL21R-AS1 SLC26A11
CCDC191 HNRNPK NOL4L-DT SPEF2 PHF21B KAT2B CCDC24 CCDC30 TMEM234 COG7 MIDN SUPT7L CFAP91 RAB36 BLTP1 SALL2 MIR135A2 GDF5-AS1 MAGED1 SPRY4 ABCB8 PCNX4 GH1 VASH1-AS1 IL13RA2
EOLA1-DT PLXNA3 ETV5 SRSF7 SSBP2 SON DENND2A FAM184A ABCA13 FRZB CSRNP2 FAM86B1 RBCK1 LONP2 ARMCX2 TSPYL2 HSF4 CDRT4 FOXI2 MAP3K5 WDR13 JPX SRSF6 GNAS NNAT
FAM219B MIR1251 ALX3 ZNF512B TRO BTNL2 LRRC41 ZSWIM8 MOXD1 LINC01852 BPIFB3 SYT14 RAB3B JUND CCND2 HSD17B7P2 SH2B1 GJB7 CH25H TLE6 UGT2A2 B3GAT3 FSHB C17orf107 EFHC1
